Set: Pharyngitis
Species: Homo sapiens
Database: Harmonizome dataset DISEASES Text-mining Gene-Disease Association Evidence Scores 2025
Description: An upper respiratory tract disease involving inflammation of the throat or pharynx resulting from bacterial, viral, fungal infections or irritants like pollutants or chemical substances and smoking. The infection is often referred to as sore throat. The symptoms include pain during swallowing, enlarged tonsils coated with a white discharge, runny nose, cough and slight fever. (Human Disease Ontology, DOID_2275)
Set type: disease
Association: gene-disease associations from automated text-mining of biomedical literature
Measurement: association by text-mining

Genes (306):
MYOM2 CRP MEFV MVK IL1B TNF IL6 CD4 GPT NLRP3 IFNG CD8A CXCL8 IL1A IL10 ACE2 IL17A ALB TNFRSF1A SPEG SPAG7 IL2 IL4 KCNMA1 ERVW-1
ERV3-1 ERVFRD-1 ATP12A ATP4A TLR4 IL18 SUCLG2 CAMP IL5 IL1RN TLR2 IFNA1 CSF3 PSTPIP1 FN1 NLRP12 IFNB1 PLG CXCL10 ACE CASP1 C3 IL13 MYH14 MYD88
CARD8 TNFAIP3 GPT2 NOD2 CARD14 CCL2 CKMT1B CKM IL36RN CKMT2 PTGS2 CKB F3 CSF2 IL36R F2 NFKB1 MPO TLR9 CD19 CPN1 ELANE LPIN2 NFKBIA TMPRSS2
PIK3C2A RAB3IL1 LTF TGFB1 HLA-B TLR3 IFNA2 CD46 ICAM1 CYP3A4 INS HLA-C IFNA17 KNG1 AKT1 B4GALNT2 FCGR3B TLR7 POM121 FCGR3A IRF3 HOXD13 CASP3 NLRC4 JUN
IL22 CCL5 PXDNL PXDN C4B CCL3 IL7 STAT3 SH2D1A PRF1 IL17F IFNA6 PRTN3 IFNA4 IFNA14 IFNA10 IFNA21 IFNA16 IFNA7 IFNA8 IFNA5 IFNA13 CD27 VCAM1 DEFB4A
CR2 PLCG2 SAA2 HLA-DRB1 BCL2 C4A IL15 STAT1 SAA1 TNFSF13B PIK3CD HP CD40 IFIH1 CCL4 PIK3CG CXCL9 MBL2 PIK3CA PIK3CB DEFB112 PPIG MX1 AZU1 ACTB
GAPDH IL1R1 LTA LGALS3 TLR1 NCAM1 IL9 AIM2 FCGR1A DMBT1 MTOR ALPK1 SERPING1 HSPD1 JAK1 PYCARD CALCOCO2 NLRP1 CD40LG CYP2C9 SERPINH1 TNFRSF13B DPP4 CCL11 CD80
TLR6 NPPB ITPKC CCR5 CFP TLR5 FBXO3 MB TYK2 TP53 FOXP3 SH2D3A MMP9 TLR8 LIAS IL33 CYP2C19 HLA-DQB1 OTULIN CCL20 REN RNASE3 PRPH2 CXCL1 ADA2
MAPK3 LAMP1 AIF1L PPARG CD38 PPP3CA CD2 WDR88 HPR TG NOD1 S100A12 HRH2 CYP2D6 EGFR VTN TAC1 ENO1 HAX1 CD86 GP2 JAK2 HLA-A IL17RA CASP8
CYCS ITIH4 PTPRC FURIN IRAK4 CD68 CFH STING1 SOCS1 SELE TRAF6 IL3 TSLP PPP1CA IRF7 ITGAX GAP43 UNC13D GPX2 PSMB8 AP1S3 PSMB9 TRNT1 PDE4A CASP9
GZMB FIMP1 MUC5AC RIPK1 CXCL11 IL23R GPX5 ITGAM RELA GPX6 GPX8 GPX7 FCGR2A TPO ADAM17 GTPBP1 CYP1A2 SH2D3C TNFSF11 GPX3 IL4R GYPC IL5RA ALOX5 NBR1
CCL26 CD1D AGT BTK CCR7 GALP ACKR1 FASLG TNFRSF8 BAX ARX MOG INSRR CD28 STAT2 HSPE1 HMGCR TNFRSF10A IFNAR1 CXCR3 WDR1 SELL LGALS8 CD44 SERPINA1
CD1A HTRA1 GAST B2M CD5 IRAK1
